microRNA set: protein localization to endoplasmic reticulum (GO:0070972)
Species: Homo sapiens
Database: miEAA, GO Annotations indirect mature

microRNAs (72):
- hsa-miR-1-3p
- hsa-miR-101-3p
- hsa-miR-122-5p
- hsa-miR-126-5p
- hsa-miR-1276
- hsa-miR-129-5p
- hsa-miR-1293
- hsa-miR-136-5p
- hsa-miR-140-3p
- hsa-miR-148b-5p
- hsa-miR-155-5p
- hsa-miR-17-5p
- hsa-miR-1827
- hsa-miR-1910-3p
- hsa-miR-2467-3p
- hsa-miR-30a-5p
- hsa-miR-30b-5p
- hsa-miR-30c-5p
- hsa-miR-30d-5p
- hsa-miR-30e-5p
- hsa-miR-3180-5p
- hsa-miR-3192-5p
- hsa-miR-329-3p
- hsa-miR-335-5p
- hsa-miR-342-3p
- hsa-miR-34b-3p
- hsa-miR-3612
- hsa-miR-3614-5p
- hsa-miR-362-3p
- hsa-miR-363-5p
- hsa-miR-3680-5p
- hsa-miR-374a-5p
- hsa-miR-377-3p
- hsa-miR-3929
- hsa-miR-421
- hsa-miR-4251
- hsa-miR-4257
- hsa-miR-4277
- hsa-miR-4303
- hsa-miR-4329
- hsa-miR-4478
- hsa-miR-4483
- hsa-miR-4639-3p
- hsa-miR-4722-5p
- hsa-miR-4795-3p
- hsa-miR-484
- hsa-miR-485-5p
- hsa-miR-490-3p
- hsa-miR-539-5p
- hsa-miR-593-5p
- hsa-miR-6165
- hsa-miR-647
- hsa-miR-650
- hsa-miR-6500-3p
- hsa-miR-6511a-5p
- hsa-miR-6745
- hsa-miR-6750-3p
- hsa-miR-6756-5p
- hsa-miR-6761-5p
- hsa-miR-6766-5p
- hsa-miR-6794-3p
- hsa-miR-6817-3p
- hsa-miR-6873-3p
- hsa-miR-6874-3p
- hsa-miR-6884-5p
- hsa-miR-7110-3p
- hsa-miR-7850-5p
- hsa-miR-7851-3p
- hsa-miR-8485
- hsa-miR-877-3p
- hsa-miR-891a-3p
- hsa-miR-92a-3p
